microRNA set: L-serine catabolic process (GO:0006565)
Species: Mus musculus
Database: miEAA, GO Annotations indirect mature

microRNAs (1):
mmu-miR-30e-5p
